Kinase: GRK2 (G protein-coupled receptor kinase 2)
Organism: Homo sapiens
Source: KEA3, HIPPIE library
Content: binding partners from HIPPIE

Interacting proteins (201):
ACACA, ACACB, ACTBL2, ADCY2, ADRA2A, ADRB2, AGTR1, AIFM1, AK5, AKAP12, ANKHD1, ARRB1, ARRB2, ATAD3A, ATP5F1A, ATXN2L, BAG2, BDKRB2, CAD, CAPN2, CAV1, CCDC6, CCR1, CCR10, CCR3,
CCR4, CCR5, CCR7, CCR8, CCR9, CDC37, CORO1C, CROCC, CTR9, CXCR6, DCD, DDX21, DDX6, DNAJA1, DNAJA2, EDNRB, EGF, EGFR, EPHA2, F2R, FAS, FAU, FBXO25, FERMT2, FKBP8,
FPR1, FSHR, GFAP, GIT1, GIT2, GNA15, GNAQ, GNB1, GNB2, GNB3, GNG2, GPR17, GRK2, GRK3, GRM1, H1-10, H1-2, H1-5, HACD3, HDAC6, HMGN2, HNRNPU, HPT, HRNR, HSP90AA1,
HSP90AB1, HSP90B1, HSPA5, HSPA8, HSPA9, HSPD1, HSPH1, IRS4, KCNIP3, KRT90P, LARS1, LSM12, MAPK3, MASP1, MC4R, MCCC1, MCCC2, MDM2, MOV10, NCS1, NEDD8, NEFH, NFKBIA, NHERF1, NPM1,
NUCLEOLIN, NUFIP2, OPRD1, PAPOLA, PDC, PDCL, PDGFRB, PEBP1, PGAM5, PHKG2, PIK3CG, PIN1, PITX2, PLPBP, PPP1R16B, PPWD1, PRKACA, PRKAR2A, PRKCA, PRKCB, PRKCD, PRKCG, PRPF4, PRSS3, PSMC1,
PSMC2, PSMC5, PSMC6, PSMD3, PTCH1, PTPRF, RASGRF1, RBM39, RCVRN, RHO, RIOK2, RPL11, RPL17, RPL19, RPL22, RPL23, RPL23A, RPL24, RPL26, RPL27A, RPL29, RPL31, RPL32, RPL35, RPL36A,
RPL37A, RPL38, RPL5, RPL9, RPLP1, RPLP2, RPS10, RPS11, RPS13, RPS14, RPS15, RPS16, RPS19, RPS2, RPS23, RPS24, RPS27, RPS27L, RPS29, RPS3, RPS3A, RPS4X, RPS5, RPS6, RPS7,
RPS8, RXRB, SERBP1, SHROOM3, SLAIN2, SLC25A3, SLC25A5, SLC25A6, SNCA, SRC, STK4, SUMO1, SYNCRIP, SYNM, TBC1D14, THOC3, THOC6, TIMM50, TPM2, TRIOBP, TUBB4B, TUFM, UBA52, USP11, VDR,
YME1L1
